mitochondrial electron transport, cytochrome c to oxygen
Aspergillus nidulans FGSC A4, Gene Ontology annotations

The transfer of electrons from cytochrome c to oxygen that occurs during oxidative phosphorylation, mediated by the multisubunit enzyme known as complex IV.

Identifier: GO:0006123
Parent terms: is a aerobic electron transport chain; part of mitochondrial ATP synthesis coupled electron transport
Aspect: biological process
Evidence codes: IBA biological aspect of ancestor; IEA electronic annotation; ISO sequence orthology

Genes annotated directly (4):
- ANIA_10585 (cytochrome c oxidase subunit VIa): involved in, IBA
- ANID_20012 (cytochrome c oxidase subunit 3): involved in, IBA
- ANID_20019 (cytochrome c oxidase subunit 2): acts upstream of or within, ISO PMID:6253835
- cycA: involved in, IBA

Genes annotated directly: involved in, IBA; IEA (5):
- ANIA_10553 (cytochrome c oxidase VIIc family protein)
- ANIA_11347 (cytochrome c oxidase subunit VIIa)
- ANIA_02316 (cytochrome c oxidase subunit V)
- cox5b (cytochrome c oxidase subunit IV)
- ANIA_08118 (cytochrome c oxidase subunit VI)
